Nos3
Mus musculus, miEAA, miRTarBase mature

microRNAs (3):
- mmu-miR-129-5p
- mmu-miR-298-5p
- mmu-miR-450b-5p
